Organism: Mus musculus
Source: Alliance of Genome Resources curated wild-type expression
Aspect: anatomical structure

Genes expressed here (37):
- Prr15 (proline rich 15): (TS25, RNA in situ) PMID:12768423
- Kbtbd11 (kelch repeat and BTB (POZ) domain containing 11): (TS26, RNA in situ) PMID:27914912
- Tppp3 (tubulin polymerization-promoting protein family member 3): (TS26, RNA in situ) PMID:27914912
- Hes1 (hes family bHLH transcription factor 1): (TS21, immunohistochemistry) PMID:21302255
- Pidd1 (p53 induced death domain protein 1): (TS23, RNA in situ) PMID:21267068
- Tgfbr2 (transforming growth factor, beta receptor II): (TS23, RNA in situ) PMID:8541216
- Krt5 (keratin 5): (TS27, immunohistochemistry) PMID:32452625
- Ptpn23 (protein tyrosine phosphatase, non-receptor type 23): (TS20, knock-in reporter) PMID:19378249
- Kcnj15 (potassium inwardly-rectifying channel, subfamily J, member 15): (TS25, RNA in situ) PMID:10906485
- Dnaaf1 (dynein, axonemal assembly factor 1): (TS24, RNA in situ) PMID:19944400
- Cfap144 (cilia and flagella associated protein 144): (TS28, RNA in situ) PMID:30279523
- Vangl1 (VANGL planar cell polarity 1): (TS28, immunohistochemistry) PMID:32452625
- Iqcg (IQ motif containing G): (TS26, RNA in situ) PMID:27914912
- Lmna (lamin A): (TS28, immunohistochemistry) PMID:2680424
- Muc5ac (mucin 5, subtypes A and C, tracheobronchial/gastric): (TS26, immunohistochemistry) PMID:17383628
- Cdh1 (cadherin 1): (TS27, immunohistochemistry) PMID:32452625
- Hip1r (huntingtin interacting protein 1 related): (TS25, RNA in situ) PMID:24712472
- Spaca9 (sperm acrosome associated 9): (TS26, RNA in situ) PMID:27914912
- Wnt10a (WNT family member 10A): (TS22, RNA in situ) PMID:19598129
- Ltf (lactotransferrin): (TS25, RNA in situ) PMID:10098524
- Nme5 (NME/NM23 family member 5): (TS26, RNA in situ) PMID:27914912
- Cfap157 (cilia and flagella associated protein 157): (TS26, RNA in situ) PMID:27965440
- Saxo2 (stabilizer of axonemal microtubules 2): (TS26, RNA in situ) PMID:27914912
- Notch1 (notch 1): (TS20, RNA in situ) PMID:21302255
- 1700024G13Rik (RIKEN cDNA 1700024G13 gene): (TS26, RNA in situ) PMID:27914912
- Drc1 (dynein regulatory complex subunit 1): (TS26, RNA in situ) PMID:27914912
- Atxn3 (ataxin 3): (TS24, immunohistochemistry) PMID:15233999
- Pitx1 (paired-like homeodomain transcription factor 1): (TS23, RNA in situ) PMID:9226452; (TS21, RNA in situ) PMID:9226452
- Prickle2 (prickle planar cell polarity protein 2): (TS26, immunohistochemistry) PMID:32452625; (TS28, immunohistochemistry) PMID:32452625
- Npnt (nephronectin): (TS24, RNA in situ) PMID:11546798
- Eya2 (EYA transcriptional coactivator and phosphatase 2): (TS24, RNA in situ) PMID:9006082; (TS22, RNA in situ) PMID:9006082; 1 more
- Vangl2 (VANGL planar cell polarity 2): (TS28, immunohistochemistry) PMID:32452625
- Krt14 (keratin 14): (TS26, immunohistochemistry) PMID:21302255
- Atp1a1 (ATPase, Na+/K+ transporting, alpha 1 polypeptide): (TS24, RNA in situ) PMID:8203495
- Sp4 (trans-acting transcription factor 4): (TS20, RNA in situ) PMID:8660867
- Sdc1 (syndecan 1): (TS23, immunohistochemistry) PMID:2015796
- Kcnj13 (potassium inwardly-rectifying channel, subfamily J, member 13): (TS27, knock-in reporter) PMID:26402555

Structure: nasopharynx epithelium
Identifier: EMAPA:17672
Parent terms: is a upper respiratory tract epithelium; part of nasopharynx
